# plant-type cell wall

Organism: Homo sapiens
Source: Enrichr library Jensen COMPARTMENTS
Set type: proteins located in a subcellular compartment
Resource: http://compartments.jensenlab.org/

Genes (226):
EPGN BATF2 PPAN LAMTOR5 RGPD2 MANBA CABYR POFUT2 F11R KIF15 MGAM PDC MED28 ATAD2 MGAT4C ERH LGALS12 DCXR GALP UXS1 CSDC2 FSCB DHX8 TPO PVR
GUSB ITGA2 XYLT2 TUBB4A RPGRIP1L EPG5 SCARA3 SUGCT PRR11 LMOD1 EPX DEF6 MCF2L2 RPLP1 LPO REM1 PLS1 WRNIP1 TAC4 UCHL3 SDE2 ADGRG6 POLG NHERF1 CIPC
HBB ACP1 C1D RBMS2 GJA8 GNGT1 EXT1 EDC4 EIF3B BRD3 USP4 INVS VTRNA1 LMAN1L NMUR2 MAN2C1 SND1 BSCL2 TCOF1 CES5A PPA1 CES2 ZNF318 FUT1 TFDP3
MASP2 IRF6 IRX3 GALE B4GALT1 EXOC7 MGAT2 ORM2 MAPK6 CCR7 GH2 LRTOMT FOSL1 CTSC PXYLP1 PCTP FOLH1 DNAJC22 CRYGD TOX2 COPS3 FCN3 CDIPT RORA NFYB
FANCB TWIST1 AP1S2 CCR1 DEGS1 SKAP2 QRSL1 ADCY10 CDKN3 TXK ARAF RAB24 SARS2 APEX1 RETNLB LGALS7 LGALS7B CA8 18S CELA1 AOC3 ACADS JMJD6 STRN RNGTT
ZBTB22 RPL14 XK ADSS2 PI3 CYTH3 COMT PDCL INF2 ETFA PTGDR ARPP21 PGBD1 RGL4 AOX1 UNK AGPS LCE1A PIGO CFHR1 THEM4 SULT4A1 FUT6 MTSS1 IRX5
TEP1 CYP51A1 LSM4 GLA BAZ2A C4BPA SBK1 GNB1L TLE5 PAXX PPME1 YJU2B MYZAP ACSS2 CES1 AHCY YAP1 HAL IRX6 HGS NDST1 ST13 OPRK1 TUBA1C SCAF4
GYG1 EXOG ABR MEG8 SART1 CASP1 CAD NLRP6 SFN MIOX ELP6 NIF3L1 MATN1 NBEAL2 PANX2 PNPLA8 TUB PERP SLC27A5 NLRC4 GGH IRX1 HRG RGL1 HIP1
COBL ZNF521 SERPINB9 UGDH NUP85 CHSY1 ALB RRAGC DAZAP2 PKP4 OGA CNTN3 UAP1 CIC ALG11 LSG1 RBM6 WNT10A TMEM37 UGP2 GNB1 LHFPL5 PANX3 MEOX2 PLCB3
SERPINA4
